NONMMUG020983
Mus musculus, miEAA, NPInter mature

microRNAs (5):
- mmu-miR-1298-5p
- mmu-miR-191-5p
- mmu-miR-320-3p
- mmu-miR-7239-3p
- mmu-miR-760-3p
